Organism: Homo sapiens
Source: Enrichr library Rare Diseases AutoRIF ARCHS4 Predictions
Set type: genes associated with a disease
Resource: https://amp.pharm.mssm.edu/geneshot/

Genes (200):
TNNI2, PPP1R3A, ALPK3, CA3, ADPRHL1, ASB2, CKM, CACNA1S, KLHL30, LDB3, TXLNB, MB, YIPF7, KLHL38, GYS1, MYADML2, PLPP7, CHRNG, PROB1, MYL6B, UCP3, MYBPC2, SLC25A4, MYH7, MYO18B,
RYR1, TCEA3, KCNJ12, MYL1, SMPX, TNNI1, NT5C1A, SRPK3, ASB11, COX6A2, ASB5, CHRND, PERM1, DCAF6, XIRP2, SRL, ENO3, NEXN, CASQ1, GAMT, SMYD1, PRKAG3, CH17-472G23.4, JPH2, COQ8A,
MYL11, HSPB3, USP13, PPP2R3A, TNNT3, LRRC39, HRC, PDE4DIP, MYBPC1, ATP1B4, ACTA1, TRDN, MYLK2, TNNC1, CKMT2, MYH8, ADSS1, HJV, PPP1R3C, TMEM38A, SLN, PACSIN3, MYH3, LMCD1, TCAP,
SMTNL2, MYMK, STYXL2, ATP2A1, MYOT, DES, TPM2, RBM24, SETD7, CALML6, FHL1, TACC2, MYH2, XIRP1, ACTC1, CSRP3, SHISA4, SGCG, FHL3, ART3, MAP4, SGCA, JPH1, PGM1, RTN2,
PDLIM3, MYOD1, VGLL2, SH3BGR, CASQ2, PFKFB1, CACNG1, TRIM55, TMOD4, MYPN, HSPB2-C11orf52, SEMA6C, MYH1, SYNPO2L, STAC3, ABRA, CLTCL1, ACTN2, CACNB1, TBX15, KLHL31, DUSP13B, MYOG, MYOM2, AC013461.1,
ABLIM2, CFL2, ITGA7, RPL7P3, POPDC3, TNNC2, SMCO1, LRRC2, LMOD2, ACTN3, RAPSN, FBP2, PPDPFL, HSPB8, SMTNL1, DUSP29, CHRNA1, ITGB1BP2, KBTBD12, KLHL40, RPL3L, CMYA5, FBXO40, SIX1, APOBEC2,
TRIM54, UNC45B, ANKRD2, NRAP, PEBP4, MYOZ3, MYF6, SVIL, FITM1, CAND2, NEB, SCN4A, TMEM52, PFKM, AMPD1, CDH15, ANKRD23, MYOM1, FYCO1, CLCN1, BIN1, CAP2, CAVIN4, DHRS7C, AGL,
CYB5R1, SYPL2, HSPB2, LRRC14B, PHKA1, CORO6, TTN, MSS51, SPEG, ACHE, MYBPH, CAV3, MYOM3, PGAM2, MYF5, TNNT1, RP11-451G4.2, RP11-766F14.2, ART1, ASB10, MYOZ1, KLHL41, OBSCN, C10orf71, PYGM

Set: Arthrogryposis multiplex congenita pulmonary hypoplasia
